Organism: Homo sapiens
Source: ChEA3 tissue library, colon
Content: genes co-expressed with the factor in samples of this tissue

Co-expressed genes (300):
ZSCAN4, PRR27, RPSAP25, HMGB1P30, CSPG4P12, ECT2L, KIN, LRRD1, GABRG3, MCPH1, RP11-345J4.1, NOX5, PABPC1P11, UBQLNL, ZNF716, OR7E24, RP11-702C7.2, PSPN, RP11-107C16.2, ZNF713, PIAS2, RPL7P61, CD300LD, ZNF667, VN1R93P,
NR6A1, PLCZ1, RP11-99A14.1, FABP5P6, RP11-33O4.2, TPM4P1, GOLGA6L16P, MEMO1P5, C12orf60, AL354822.1, KAT7, OR4A49P, KLB, CCNYL2, FBXO48, CCNB3P1, LRP2BP, LYZL4, ZNF215, ZNF621, ENO1P3, SPATA4, KCNRG, GMEB1, ARSG,
CCDC27, ZNF788P, ZNF169, CTD-2015H6.2, NOS2P3, PAX1, OR7E21P, RP11-646I6.3, RP1-272E8.1, TMEM78, RP11-583F2.1, IMPG2, CACNG8, CALN1, RP11-629B11.4, RP11-674E16.1, CBX5P1, RBM22P2, TMEM68, OR4N2, CIMIP5, KCNG4, BP-21201H5.1, RP11-131J4.12, ETFBKMT,
RP4-673D20.6, RP11-214J9.1, LMOD3, GLB1L3, NLRP9P1, DUXAP3, ZNF431, DEFB103A, SEPTIN14, SEPTIN4, MLANA, BNIP3P34, TAS2R13, RILPL1, UNC45B, ARPP21, NXNL1, PCNX4, NRDE2, KB-1980E6.2, EEF1A1P37, LCTL, RP11-586D19.1, OR4C10P, WDR73,
SEPTIN12, RP11-453N18.1, AC004158.1, ZNF738, PINLYP, SPATA31A7, CTD-2014N11.2, RP11-454F8.2, CYCSP5, RAD51D, ZNF826P, GPALPP1, DDHD1, GYG2P1, ZSCAN2, B4GALNT2P1, BEND2, CLLU1, FAM106A, RP11-1E11.2, RP11-492C2.1, DEFB103B, PHAF1, PFN1P2, MED28,
RP11-124L9.2, BRINP1, TMC2, SPATA1, KERA, WHAMMP2, ACOXL, RP3-364H10.1, EML6, TCTN2, SLC26A5, NABP1, AC110926.4, MCF2L2, CTC-281F24.3, SIGLECL1, CFAP70, FAM153CP, RP11-195C7.3, ZNF557, RCN2, PMCHL1, LHFPL4, CYP3A43, CYP17A1,
GSTO2, RP11-163O19.10, ANKRD45, KARS1P3, ADGRD2, TRPC7, OR10D5P, ZFP14, PTCD2, RP11-299H22.3, RP11-795A2.2, P2RX5-TAX1BP3, SEPTIN7P7, ASB15, ESR2, RP4-675G8.3, YWHAQP5, SLCO6A1, CTB-16J4.1, SNTG1, RP11-417J1.3, GOLGA8EP, MTO1, KCNA7, ANKRD62P1,
AP003385.2, RP11-484L7.2, RP11-134L4.2, TM2D3, KCNJ14, ORC6, YPEL5P2, RP1-179N16.3, RPGRIP1L, RP11-567O18.1, ZNF483, RP11-640N20.9, FAM151B, OR1N2, CFAP299, FAM197Y6, RP11-451G4.2, AL365202.1, KRTAP9-6, RP11-313M3.1, RP11-294O2.1, RP11-1003J3.1, ELL2P2, GVQW1, ADAMTS16,
TCF24, ZFP42, ZNF419, AC004813.1, CDK4P1, GOLGA8R, ZNF225, CPT1C, LCMT2, RP11-428P16.3, FARSBP1, ZNF99, SYCP1, EFCAB8, ODAPH, SLC13A4, TAS2R10, MOBP, RP11-719K4.7, RP11-178C3.6, RP1-39G22.4, XRCC2, AC004159.1, OR56A1, SLC7A13,
TBCAP2, DUSP13B, LEUTX, RP11-423E7.1, MMS22L, CYP1A2, RP11-217O12.1, TRPM8, ZNF233, RP11-449H3.2, AMER2, PAICSP3, TMEM40, SMARCE1P5, HMGB3P5, LETM2, CYP4F9P, CNDP1, GADL1, HSPE1P16, ATP8B3, HNRNPA3P16, KRT8P27, AC006335.2, OR1AB1P,
ZNF674, AL023806.1, PGBD4, CRIPTOP4, PRAMEF25, SLC36A3, USP49, METTL8, RP4-682E18.1, SLC2A11, RP11-409K15.1, MORN3, NPHP1, ZNF114, RP11-526K21.2, LCA5L, MED17, ANKK1, BTBD7P1, TCEANC2, HDIP1, CTD-2311M21.2, ZNF620, ACTR3BP5, RP5-859M6.1,
AGO3, VWA3A, SV2B, RP11-235G24.2, ZNF562, ZNF37BP, CCER1, CHRNB4, FER, SMAD2, AK7, MCOLN3, ZNF527, AC005351.1, RP11-475E11.2, KCTD1, RP11-74M13.4, TRIM49D1, ST8SIA5, AP003068.18, AVL9, OR2J4P, SNX29P2, SLC4A5, SCLY

Transcription factor: PROX2 (prospero homeobox 2)
